GO term: diacylglycerol cholinephosphotransferase activity
Species: Saccharomyces cerevisiae S288C
Database: Gene Ontology annotations
Description: Catalysis of the reaction: CDP-choline + 1,2-diacylglycerol = CMP + a phosphatidylcholine.
Identifier: GO:0004142
Parent terms: is a CDP-alcohol phosphatidyltransferase activity
Aspect: molecular function
Evidence codes: EXP inferred from experiment; IDA direct assay; IEA electronic annotation; IMP mutant phenotype; RCA reviewed computational analysis

Genes annotated directly (2):
- EPT1 (bifunctional diacylglycerol cholinephosphotransferase/ethanolaminephosphotransferase): enables, EXP PMID:1847919; IDA PMID:2848840; IMP PMID:2848840; IEA
- CPT1 (diacylglycerol cholinephosphotransferase): enables, EXP PMID:1847919; IDA PMID:3029130; IMP PMID:3029130; IEA; 3 more
